microRNA set: GO0001085 rna polymerase ii transcription factor binding
Species: Rattus norvegicus
Database: miEAA, miRWalk GO mature

microRNAs (7):
rno-miR-30d-5p rno-miR-146a-5p rno-miR-30c-5p rno-miR-1-3p rno-miR-30a-5p rno-miR-30e-5p rno-miR-30b-5p
